Phenotype: nutrient uptake: increased (citrulline)
Species: Saccharomyces cerevisiae S288C
Database: Saccharomyces Genome Database phenotype annotations
Parent terms: is a nutrient uptake: increased

Genes whose perturbation gives this phenotype (2):
- GTR1 (Rag GTPase GTR1): activation, classical genetics PMID:16732272
- GTR2 (Gtr2p): unspecified, classical genetics PMID:16732272
